GO term: actin filament debranching
Species: Xenopus laevis
Database: Gene Ontology annotations
Description: An actin filament severing process that results in the removal of actin filament branches specifically at the branch points.
Identifier: GO:0071846
Parent terms: is a actin filament severing
Aspect: biological process
Evidence codes: IEA electronic annotation

Genes annotated directly (2):
- gmfg.S (glia maturation factor, gamma S homeolog): acts upstream of or within, IEA
- gmfb.L (glia maturation factor, beta L homeolog): acts upstream of or within, IEA
